Disease: osteogenesis imperfecta type 11
Species: Rattus norvegicus
Database: Alliance of Genome Resources disease annotations
Description: An osteogenesis imperfecta that has material basis in mutation in the FKBP10 gene on chromosome 17q21.
Identifier: DOID:0110351
Synonyms: OI11; OI, type XI; osteogenesis imperfecta type XI
Parent terms: is a autosomal recessive disease; is a osteogenesis imperfecta
Evidence codes: IEA electronic annotation

Associated genes (1):
- Fkbp10 (FKBP prolyl isomerase 10): implicated via orthology, IEA based on FKBP10 (Hsa)
